GO term: cellular_component
Species: Drosophila melanogaster
Database: Gene Ontology annotations
Description: A location, relative to cellular compartments and structures, occupied by a macromolecular machine. There are three types of cellular components described in the gene ontology: (1) the cellular anatomical entity where a gene product carries out a molecular function (e.g., plasma membrane, cytoskeleton) or membrane-enclosed compartments (e.g., mitochondrion); (2) virion components, where viral proteins act, and (3) the stable macromolecular complexes of which gene product are parts (e.g., the clathrin complex).
Identifier: GO:0005575
Synonyms: cell or subcellular entity; cellular component
Child terms with annotated genes: protein-containing complex (3204); cellular anatomical structure (11095)
Aspect: cellular component
Further genes annotated only to more specific terms: 10777
Evidence codes: ND no data

Genes annotated directly: is active in, ND (2072):
2mit, 825-Oak, a5, Achl, Ack-like, Acp54A1, Adhr, adp, aln, Alp13, alph, alpha-Est10, alrm, Andorra, AnxB11, AQP, Arf4, Arfrp1, Arms, asRNA:CR30267, asRNA:CR31845, asRNA:CR31912, asRNA:CR32252, asRNA:CR43885, asRNA:CR43933,
asRNA:CR43936, asRNA:CR44205, asRNA:Eig63F-2, AstCC, atilla, att-ORFB, bc10, be, Bem46, bip1, bnb, boil, boly, bru2, c12.2, C3G, ca, CCY, Cdep, CdGAPr, CG10005, CG10011, CG10013, CG10031, CG10035,
CG10063, CG10064, CG10086, CG10089, CG10098, CG10139, CG10151, CG10164, CG10185, CG10205, CG10208, CG10265, CG10286, CG10317, CG10348, CG10357, CG10366, CG10510, CG10516, CG10550, CG10560, CG10584, CG10646, CG10674, CG10680,
CG10734, CG10752, CG10809, CG10911, CG10916, CG10919, CG1092, CG10969, CG10970, CG10973, CG10979, CG1103, CG11060, CG11099, CG11127, CG11309, CG11362, CG11367, CG11373, CG1138, CG11404, CG11414, CG1143, CG11444, CG11449,
CG11474, CG11475, CG11560, CG11585, CG11588, CG11634, CG11656, CG11666, CG11693, CG11694, CG11698, CG1172, CG11741, CG11755, CG11756, CG11768, CG11786, CG11791, CG11815, CG11816, CG11842, CG11980, CG12003, CG12035, CG12099,
CG12104, CG12105, CG12106, CG12115, CG12126, CG12128, CG12182, CG12206, CG12209, CG12213, CG12231, CG12237, CG12278, CG12307, CG12347, CG12384, CG12426, CG12438, CG12439, CG12446, CG12448, CG12470, CG12483, CG12491, CG12502,
CG12507, CG12521, CG12538, CG12589, CG12590, CG12592, CG12594, CG12637, CG12645, CG12661, CG12672, CG12674, CG12679, CG12682, CG12692, CG12698, CG12723, CG12725, CG12729, CG12784, CG12818, CG12826, CG12828, CG12848, CG12849,
CG12851, CG12853, CG12861, CG1288, CG12883, CG12914, CG12920, CG12923, CG12929, CG12947, CG12948, CG12971, CG12984, CG12992, CG12994, CG13002, CG13005, CG13008, CG13010, CG13022, CG13028, CG13031, CG13033, CG13038, CG13039,
CG13040, CG13055, CG13058, CG13070, CG13081, CG13082, CG13096, CG13108, CG13123, CG13127, CG13131, CG13133, CG13138, CG13148, CG13154, CG13155, CG13168, CG13170, CG13171, CG13175, CG13197, CG13198, CG13202, CG13216, CG13217,
CG13228, CG13231, CG13247, CG13252, CG13255, CG13272, CG13282, CG13330, CG13332, CG13337, CG13361, CG13362, CG13364, CG13375, CG13376, CG13380, CG13385, CG13403, CG13407, CG13409, CG13428, CG13443, CG13449, CG13454, CG13455,
CG13457, CG13465, CG13471, CG13474, CG13476, CG13484, CG13494, CG13501, CG13502, CG13510, CG13511, CG13538, CG13539, CG13540, CG13545, CG13557, CG13558, CG13559, CG13561, CG13566, CG13578, CG13605, CG13639, CG13685, CG13692,
CG13693, CG13699, CG13721, CG13724, CG13725, CG13727, CG13733, CG13738, CG13786, CG13810, CG13829, CG13843, CG13847, CG13869, CG1387, CG13870, CG13877, CG13884, CG13901, CG13919, CG13970, CG13996, CG14000, CG14007, CG14042,
CG14050, CG14053, CG14054, CG14069, CG14071, CG14082, CG14089, CG14106, CG14113, CG14115, CG14151, CG14154, CG14182, CG1421, CG14212, CG14218, CG14229, CG14246, CG14257, CG14286, CG14300, CG14313, CG14315, CG14316, CG14326,
CG14329, CG14330, CG14332, CG14341, CG14354, CG14357, CG14369, CG14377, CG14380, CG14384, CG14395, CG14400, CG14441, CG14454, CG14464, CG14488, CG14492, CG14495, CG14499, CG14518, CG14537, CG14546, CG14556, CG14561, CG14563,
CG14570, CG14631, CG14658, CG14659, CG14662, CG14668, CG14669, CG14676, CG14684, CG14692, CG14708, CG14759, CG14818, CG14826, CG14829, CG14834, CG14837, CG14839, CG14841, CG14854, CG14877, CG14891, CG14903, CG14929, CG14931,
CG14947, CG14961, CG14974, CG14984, CG15071, CG15082, CG15097, CG15124, CG15127, CG15130, CG15136, CG15143, CG15144, CG15145, CG15153, CG15172, CG15185, CG15196, CG15247, CG15249, CG15282, CG15317, CG15332, CG15333, CG15336,
CG15337, CG15365, CG15375, CG15387, CG15399, CG15404, CG15425, CG15431, CG15435, CG15461, CG15471, CG15484, CG15498, CG15514, CG15517, CG15525, CG15528, CG15535, CG15536, CG15545, CG15546, CG15548, CG15550, CG15563, CG15564,
CG15572, CG15576, CG15579, CG15599, CG15601, CG15605, CG15611, CG15642, CG15646, CG15710, CG15712, CG15728, CG15731, CG15734, CG15741, CG15764, CG15784, CG15820, CG15824, CG15870, CG15878, CG15879, CG15882, CG15888, CG15891,
CG15892, CG15909, CG15927, CG1637, CG16711, CG16739, CG16800, CG16824, CG16825, CG16826, CG16890, CG16984, CG17030, CG17047, CG17048, CG17159, CG17162, CG17169, CG17186, CG17190, CG17191, CG17192, CG17193, CG17207, CG17217,
CG17233, CG17260, CG17267, CG17344, CG17378, CG1738, CG17486, CG17564, CG17601, CG17672, CG17683, CG17717, CG17744, CG17754, CG17778, CG17786, CG17855, CG17944, CG18063, CG18170, CG18171, CG18233, CG18234, CG18265, CG18266,
CG18304, CG18335, CG18368, CG18469, CG1850, CG18536, CG18538, CG18539, CG18540, CG18542, CG18622, CG18666, CG18675, CG18731, CG1951, CG1971, CG1979, CG1986, CG2126, CG2224, CG2225, CG2267, CG2269, CG2291, CG2519,
CG2574, CG2617, CG2681, CG2701, CG2794, CG2811, CG2812, CG2841, CG2861, CG2871, CG2921, CG2924, CG2961, CG2991, CG30001, CG30026, CG30039, CG30047, CG30049, CG30050, CG30056, CG30058, CG30060, CG30065, CG30075,
CG30076, CG30080, CG30096, CG30098, CG30099, CG30105, CG30110, CG30120, CG30151, CG30154, CG30177, CG30184, CG30192, CG30222, CG30259, CG30269, CG30270, CG30271, CG30284, CG30324, CG30325, CG30334, CG30338, CG30355, CG30357,
CG30369, CG30376, CG30380, CG30385, CG30391, CG30393, CG30398, CG30403, CG30411, CG30413, CG30416, CG30429, CG30432, CG30440, CG30447, CG30472, CG30484, CG30485, CG30487, CG3081, CG31041, CG31050, CG31051, CG31055, CG31068,
CG31088, CG31109, CG31125, CG31128, CG31131, CG31157, CG31161, CG31174, CG31204, CG31206, CG31226, CG31230, CG31231, CG31249, CG31253, CG31268, CG31274, CG31279, CG31294, CG31321, CG31327, CG31337, CG31347, CG31404, CG31406,
CG31407, CG31415, CG31437, CG31446, CG31457, CG31459, CG31464, CG31465, CG31468, CG31516, CG31517, CG31523, CG31525, CG31528, CG31533, CG31538, CG31542, CG31550, CG31559, CG31601, CG31606, CG31626, CG31639, CG31675, CG31677,
CG31688, CG31698, CG31709, CG31710, CG31735, CG31740, CG31760, CG31769, CG31775, CG31784, CG31788, CG31789, CG31798, CG31800, CG31804, CG31805, CG31806, CG31815, CG31816, CG31817, CG31819, CG31820, CG31835, CG31848, CG31861,
CG31862, CG31867, CG31870, CG31897, CG31898, CG31909, CG31910, CG31921, CG31949, CG31952, CG31955, CG3199, CG32017, CG32023, CG32032, CG32040, CG32073, CG32074, CG32095, CG32102, CG32106, CG32107, CG32115, CG32119, CG32148,
CG32161, CG32163, CG32170, CG32181, CG32182, CG32188, CG32189, CG32191, CG32192, CG32195, CG32196, CG32198, CG32202, CG32204, CG32212, CG32213, CG32214, CG32219, CG3222, CG32228, CG32235, CG3224, CG32240, CG32241, CG32243,
CG32246, CG32248, CG32259, CG32266, CG32280, CG32295, CG32298, CG32299, CG32388, CG32391, CG32425, CG32448, CG32450, CG32452, CG32453, CG32457, CG32461, CG32487, CG32507, CG3251, CG32512, CG32537, CG32544, CG32551, CG32554,
CG3257, CG32576, CG32588, CG32590, CG32591, CG32599, CG32603, CG32625, CG32639, CG32647, CG32650, CG32651, CG32655, CG32668, CG32681, CG32686, CG32700, CG32712, CG32713, CG32718, CG32719, CG32720, CG32726, CG32727, CG32750,
CG32751, CG3277, CG32806, CG32811, CG32815, CG32816, CG32817, CG32829, CG32846, CG32855, CG32856, CG32939, CG32945, CG32983, CG32987, CG32988, CG33003, CG33017, CG3306, CG33062, CG33125, CG33136, CG33137, CG33140, CG33155,
CG33169, CG33189, CG33191, CG33199, CG33217, CG33223, CG33225, CG33226, CG33228, CG33229, CG3323, CG33235, CG33252, CG33257, CG33262, CG33267, CG33268, CG33269, CG33270, CG33271, CG33272, CG33278, CG33284, CG33285, CG33286,
CG33287, CG33290, CG33293, CG33299, CG33301, CG33306, CG33307, CG33308, CG33309, CG33322, CG33325, CG33332, CG33337, CG33339, CG33340, CG33341, CG33342, CG3342, CG3345, CG33453, CG33454, CG33463, CG33468, CG33469, CG33475,
CG33476, CG33477, CG33483, CG33489, CG33490, CG33493, CG33500, CG33509, CG33510, CG33511, CG33626, CG33627, CG33630, CG33631, CG33632, CG33640, CG33641, CG33642, CG33643, CG33644, CG33645, CG33647, CG33648, CG33654, CG33655,
CG33658, CG33664, CG33665, CG33666, CG33667, CG33668, CG33669, CG33672, CG33673, CG33679, CG3368, CG33687, CG33688, CG33689, CG33700, CG33702, CG33703, CG33704, CG33710, CG33721, CG33722, CG33725, CG33752, CG33757, CG33758,
CG33764, CG33766, CG33767, CG33768, CG33769, CG33770, CG33771, CG33772, CG33773, CG33775, CG33777, CG33783, CG33784, CG33792, CG33795, CG33796, CG33798, CG3386, CG33912, CG33914, CG33919, CG33920, CG33922, CG33923, CG33927,
CG33928, CG33947, CG33978, CG33981, CG33995, CG33998, CG34007, CG34008, CG34012, CG34015, CG34021, CG34026, CG34027, CG34028, CG34029, CG34030, CG34038, CG34039, CG34040, CG34041, CG34049, CG34054, CG34056, CG34057, CG3408,
CG34105, CG34106, CG34107, CG34112, CG34116, CG34124, CG34125, CG34126, CG34134, CG34135, CG34141, CG34149, CG34160, CG34162, CG34163, CG34164, CG34165, CG34167, CG34169, CG34173, CG34174, CG34178, CG34179, CG34180, CG34181,
CG34184, CG34185, CG34188, CG34190, CG34195, CG34196, CG34199, CG34201, CG34202, CG34203, CG34204, CG34206, CG34208, CG34210, CG34211, CG34212, CG34213, CG34216, CG34219, CG34221, CG34222, CG34223, CG34225, CG34230, CG34232,
CG34234, CG34235, CG34236, CG34238, CG34241, CG34248, CG34250, CG34251, CG34256, CG34258, CG34263, CG34265, CG34269, CG34273, CG34274, CG34277, CG34279, CG34280, CG34281, CG34286, CG34287, CG34288, CG34289, CG34292, CG34293,
CG34298, CG34299, CG34300, CG34302, CG34303, CG34305, CG34307, CG34310, CG34312, CG34327, CG34328, CG34332, CG34337, CG34338, CG34370, CG34375, CG34377, CG34382, CG34393, CG34425, CG34428, CG34429, CG34430, CG34431, CG34432,
CG34433, CG34434, CG34442, CG34443, CG34444, CG34445, CG34446, CG34447, CG34448, CG34450, CG34451, CG34452, CG34453, CG34457, CG34458, CG34459, CG3517, CG3520, CG3546, CG3558, CG3568, CG3581, CG3610, CG3611, CG3634,
CG3687, CG3841, CG3880, CG40198, CG4022, CG40498, CG41242, CG4161, CG42233, CG42240, CG42246, CG42263, CG42266, CG42272, CG42287, CG4229, CG42307, CG42323, CG42327, CG42346, CG42355, CG42361, CG42363, CG42364, CG42367,
CG42369, CG42390, CG42391, CG42392, CG42393, CG42394, CG42399, CG42404, CG42445, CG42446, CG42470, CG42471, CG42481, CG42487, CG42489, CG42493, CG42495, CG4250, CG42507, CG42523, CG42526, CG42529, CG42531, CG42535, CG42536,
CG42544, CG42553, CG42554, CG42556, CG42557, CG42558, CG42559, CG42560, CG42561, CG42562, CG42565, CG42566, CG42568, CG42570, CG42577, CG42578, CG42579, CG42580, CG42581, CG42583, CG42585, CG42586, CG42587, CG42588, CG42590,
CG42591, CG42592, CG42597, CG42613, CG42633, CG42634, CG42635, CG42649, CG42650, CG42654, CG42655, CG42656, CG42659, CG42660, CG42661, CG42662, CG4267, CG42674, CG42675, CG42676, CG42680, CG42681, CG42682, CG42688, CG42690,
CG42691, CG42692, CG42693, CG42694, CG42703, CG42710, CG42711, CG42714, CG42718, CG42726, CG42740, CG42752, CG42758, CG42759, CG42763, CG42764, CG42779, CG42781, CG42782, CG42784, CG42789, CG42792, CG42806, CG42809, CG42810,
CG42831, CG42832, CG42833, CG42834, CG42835, CG42841, CG42846, CG42847, CG42851, CG42852, CG42854, CG42855, CG42857, CG42866, CG42867, CG42869, CG42870, CG42876, CG42878, CG43050, CG43052, CG43054, CG43056, CG43057, CG43059,
CG43060, CG43061, CG43062, CG43064, CG43068, CG43071, CG43072, CG43075, CG43076, CG43077, CG43082, CG43083, CG43084, CG43088, CG43090, CG43091, CG43092, CG43093, CG43094, CG43095, CG43098, CG43101, CG43102, CG43103, CG43106,
CG43107, CG43109, CG43111, CG43112, CG43114, CG43115, CG43116, CG43117, CG43120, CG43121, CG43123, CG43124, CG43125, CG43131, CG43133, CG43134, CG43135, CG43137, CG43138, CG43139, CG43147, CG43149, CG43153, CG43156, CG43163,
CG43168, CG43169, CG43175, CG43179, CG43181, CG43182, CG43185, CG43187, CG43190, CG43191, CG43192, CG43195, CG43198, CG43203, CG43204, CG43207, CG43208, CG43209, CG43210, CG43219, CG43220, CG43221, CG43229, CG43230, CG43231,
CG43232, CG43233, CG43237, CG43244, CG43245, CG43246, CG43248, CG43249, CG4325, CG43251, CG43254, CG43255, CG43267, CG43271, CG43272, CG43273, CG43288, CG43290, CG43291, CG43293, CG43296, CG43308, CG43312, CG43315, CG43316,
CG43317, CG43318, CG43324, CG43325, CG43326, CG43327, CG43328, CG43329, CG43330, CG43331, CG43332, CG43335, CG43336, CG43338, CG43339, CG43341, CG43342, CG43348, CG43349, CG43351, CG43354, CG43362, CG43371, CG43376, CG43386,
CG43390, CG43391, CG43392, CG43393, CG43394, CG43396, CG43397, CG43400, CG43401, CG43402, CG43403, CG43407, CG43438, CG43439, CG43445, CG43447, CG43448, CG43449, CG43450, CG43618, CG43630, CG43638, CG43645, CG43646, CG43647,
CG43658, CG43659, CG43677, CG43678, CG43679, CG43680, CG43691, CG43694, CG43702, CG43709, CG43710, CG43711, CG43725, CG43731, CG43732, CG43739, CG43742, CG43750, CG43755, CG43760, CG43773, CG43774, CG43779, CG43784, CG43788,
CG43789, CG43796, CG43798, CG43799, CG43800, CG43813, CG43814, CG43815, CG43816, CG4382, CG43829, CG43841, CG43843, CG43844, CG43850, CG43851, CG43867, CG43880, CG43886, CG43894, CG43895, CG43901, CG43902, CG43919, CG43920,
CG43922, CG43923, CG43924, CG43925, CG43931, CG43935, CG43938, CG43965, CG43968, CG43982, CG43993, CG43996, CG43997, CG44001, CG44013, CG44014, CG44037, CG44038, CG44040, CG44044, CG44088, CG44090, CG44094, CG44102, CG44139,
CG44140, CG44141, CG44142, CG44153, CG44158, CG44163, CG44174, CG44195, CG44227, CG44242, CG44245, CG44247, CG44250, CG44251, CG44253, CG44257, CG44259, CG44261, CG44270, CG44271, CG44286, CG44290, CG44303, CG44314, CG44325,
CG44329, CG44341, CG44355, CG44362, CG4438, CG44385, CG44403, CG44405, CG44406, CG44426, CG44428, CG44437, CG44438, CG44439, CG44475, CG44476, CG44477, CG44521, CG44532, CG44569, CG44574, CG44622, CG44623, CG44624, CG44625,
CG44812, CG44815, CG44836, CG44869, CG44954, CG45011, CG45012, CG4502, CG45060, CG45061, CG45062, CG45063, CG45064, CG45065, CG45066, CG45069, CG45072, CG45073, CG45075, CG45076, CG45078, CG45079, CG45080, CG45081, CG45084,
CG45085, CG45086, CG45087, CG45088, CG45089, CG45092, CG45095, CG45099, CG45100, CG45101, CG45116, CG45122, CG45154, CG45218, CG45307, CG45413, CG45428, CG45486, CG45487, CG45488, CG45489, CG45490, CG45491, CG45492, CG45493,
CG45494, CG45544, CG45545, CG45546, CG45603, CG45676, CG45690, CG45691, CG45764, CG45765, CG45766, CG45770, CG4582, CG4597, CG46025, CG4617, CG46281, CG4631, CG46491, CG4666, CG4714, CG4734, CG4744, CG4751, CG4757,
CG4789, CG4853, CG4945, CG4951, CG4955, CG4970, CG4983, CG5043, CG5071, CG5112, CG5151, CG5160, CG5191, CG5217, CG5225, CG5262, CG5280, CG5323, CG5386, CG5397, CG5399, CG5439, CG5440, CG5478, CG5509,
CG5539, CG5541, CG5577, CG5611, CG5614, CG5623, CG5665, CG5681, CG5704, CG5707, CG5727, CG5902, CG5928, CG5938, CG5966, CG5968, CG5973, CG6073, CG6216, CG6271, CG6277, CG6280, CG6283, CG6290, CG6295,
CG6296, CG6304, CG6333, CG6362, CG6424, CG6472, CG6569, CG6614, CG6621, CG6654, CG6675, CG6683, CG6693, CG6847, CG6931, CG6980, CG7016, CG7080, CG7083, CG7131, CG7139, CG7168, CG7194, CG7202, CG7222,
CG7271, CG7366, CG7367, CG7369, CG7376, CG7378, CG7381, CG7402, CG7457, CG7632, CG7634, CG7650, CG7739, CG7785, CG7841, CG7884, CG7900, CG7910, CG7988, CG8003, CG8006, CG8065, CG8089, CG8152, CG8173,
CG8204, CG8236, CG8243, CG8260, CG8301, CG8401, CG8419, CG8476, CG8500, CG8508, CG8519, CG8568, CG8635, CG8641, CG8646, CG8679, CG8746, CG8750, CG8765, CG8852, CG8854, CG8958, CG8997, CG9014, CG9018,
CG9098, CG9101, CG9106, CG9109, CG9119, CG9154, CG9164, CG9263, CG9269, CG9286, CG9416, CG9483, CG9541, CG9624, CG9626, CG9628, CG9752, CG9777, CG9795, CG9801, CG9815, CG9877, CG9922, CG9926, CG9970,
CG9986, CG9992, cGlr1, CkIIalpha-i3, cola, comm2, Crtp, Cwc25, daed, Datp, dbf, DEF8, Dgk, Dgkepsilon, Dgp-1, dikar, disco-r, Dlip2, dls, dnr1, dpr12, dpr15, dpr4, drn, dsd,
dtn, Duba, Dyrk3, E(spl)m2-BFM, E(spl)m6-BFM, E(spl)malpha-BFM, ect, EDTP, Elal, Epac, Est17, Fancl, fau, Fcp3C, Fem-1, fidipidine, fit, flap, flip, fok, fred, Frl, fzr2, Gagr, Gbp3,
gdl, gdl-ORF39, GEFmeso, geko, GILT2, GILT3, Glyat, gprs, Grl36a, Grl36b, Grl40a, Grl62a, Grl62b, Grl62c, h-cup, hale, Hez, Him, hlk, hog, Hou, hubl, hui, hwt, Hyccin,
Hydr1, hydra, Ipp, Iris, Iru, jb, Jheh2, Jheh3, JhI-26, Josd, jtb, kairos, Karl, karr, Kaz-m1, ko, KP78a, KP78b, Kpc2, l(1)G0289, l(1)G0469, l(2)05714, l(2)09851, l(2)k05819, l(2)k09913,
l(2)k10201, l(2)SH0834, l(3)04053, l(3)05822, l(3)72Dn, l(3)80Fg, l(3)psg2, lcs, Lime, lmgB, lncRNA:CR14310, lncRNA:CR15061, lncRNA:CR30055, lncRNA:CR31044, lncRNA:CR31386, lncRNA:CR31526, lncRNA:CR31647, lncRNA:CR31840, lncRNA:CR32027, lncRNA:CR32111, lncRNA:CR32160, lncRNA:CR32194, lncRNA:CR32553, lncRNA:CR32582, lncRNA:CR32652,
lncRNA:CR32690, lncRNA:CR32773, lncRNA:CR32835, lncRNA:CR33218, lncRNA:CR33963, lncRNA:CR33987, lncRNA:CR34006, lncRNA:CR34024, lncRNA:CR34044, lncRNA:CR34046, lncRNA:CR34047, lncRNA:CR34052, lncRNA:CR42715, lncRNA:CR42719, lncRNA:CR42790, lncRNA:CR42862, lncRNA:CR43104, lncRNA:CR43132, lncRNA:CR43150, lncRNA:CR43166, lncRNA:CR43193, lncRNA:CR43199, lncRNA:CR43285, lncRNA:CR43287, lncRNA:CR43406,
lncRNA:CR43681, lncRNA:CR43695, lncRNA:CR43890, lncRNA:CR43914, lncRNA:CR43949, lncRNA:CR43950, lncRNA:CR43952, lncRNA:CR43961, lncRNA:CR43991, lncRNA:CR44171, lncRNA:CR44173, lncRNA:CR44178, lncRNA:CR44202, lncRNA:CR44204, lncRNA:CR44206, lncRNA:CR44214, lncRNA:CR44229, lncRNA:CR44295, lncRNA:CR44299, lncRNA:CR44319, lncRNA:CR44338, lncRNA:CR45232, lncRNA:CR45669, lncRNA:iab8, lncRNA:noe,
Ltn1, LUBEL, M7BP, meng, MESK4, MESR6, mex1, mir-bft, Mkp, ms(2)34Fe, ms(2)35Ci, ms(3)76Ba, ms(3)76Cc, msb1l, Mst33A, Mst84B, Mst84Da, Mst84Db, Mst84Dc, Mst84Dd, Mst85C, Mtl, Mtmr6, MtnA, MtnB,
MtnC, MtnD, MtnE, MtnF, mwh, nahoda, Nepl6, ng1, ng2, ng3, ng4, nis, NKAIN, nocte, oaf, olf186-M, Os-C, Osi24, ovm, p-cup, Pgam5-2, Phlpp, Pif1B, Pif2, PIG-L,
PIG-X, Pig1, PpD6, Ppm1, prage, pre-lola-G, pre-mod(mdg4)-AA, pre-mod(mdg4)-AB, pre-mod(mdg4)-AD, pre-mod(mdg4)-AE, pre-mod(mdg4)-B, pre-mod(mdg4)-C, pre-mod(mdg4)-E, pre-mod(mdg4)-G, pre-mod(mdg4)-H, pre-mod(mdg4)-I, pre-mod(mdg4)-J, pre-mod(mdg4)-K, pre-mod(mdg4)-L, pre-mod(mdg4)-N, pre-mod(mdg4)-O, pre-mod(mdg4)-P, pre-mod(mdg4)-T, pre-mod(mdg4)-U, pre-mod(mdg4)-V,
pre-mod(mdg4)-W, pre-mod(mdg4)-X, pre-mod(mdg4)-Y, pre-mod(mdg4)-Z, prim, Pstk, Ptp36E, Pura, PVRAP, r-cup, RalGPS, Ras64B, Rdh, rdhB, Reg-5, Reph, Rgl, RhoBTB, RhoGAP102A, RhoGAP16F, RhoGAP19D, RhoGAP54D, RhoGAPp190, RhoGEF3, RhoL,
RhoU, rogdi, Rsph9, s-cup, salto, saturn, schuy, Sclp, Sdb, Sgt, side-II, sip2, skl, Slc25A46a, Slip1, Sms, Smyd3, SmydA-7, snama, Snx21, sowah, SP1173, Sp212, SP555, spab,
spaw, SpdS, SPH93, spok, Srg3, ssp6, Stacl, stl, Svil, swif, sxe2, tal-AA, Targ1, Targ2, Targ3, Tasp1, Tcs6, term, tfc, Tsen15, Tsen34, tth, Ubc10, Ubc2, Ubc84D,
UBL3, udt, Ufsp1, unc79, Usp15-31, Usp16-45, Usp2, Usp20-33, Usp32, VepD, vers, Vlet, Vtld, w-cup, wa-cup, whe, whip, Xe7, Ype, Ypel, Zir, Ziz
